Organism: Mus musculus
Source: Enrichr library MGI Mammalian Phenotype Level 4 2024
Set type: genes associated with a phenotype
Resource: http://www.informatics.jax.org/

Genes (13):
- Alkbh1 (alkB homolog 1, histone H2A dioxygenase)
- Arhgef1 (Rho guanine nucleotide exchange factor 1)
- Bcl3 (B cell leukemia/lymphoma 3)
- Duoxa2 (dual oxidase maturation factor 2)
- Itgam (integrin alpha M)
- Itgax (integrin alpha X)
- Nfkb2 (nuclear factor of kappa light polypeptide gene enhancer in B cells 2, p49/p100)
- Pld4 (phospholipase D family member 4)
- Prkdc (protein kinase, DNA activated, catalytic polypeptide)
- Ptprc (protein tyrosine phosphatase receptor type C)
- Sik3 (SIK family kinase 3)
- Slamf9 (SLAM family member 9)
- Ticam1 (TIR domain containing adaptor molecule 1)

Set: Increased Plasmacytoid Dendritic Cell Number MP:0008524
